Organism: Xenopus tropicalis
Source: Gene Ontology annotations
Aspect: molecular function
Evidence codes: IEA electronic annotation; ISS sequence or structural similarity

Genes annotated directly (1):
- mgat4a: enables, IEA; ISS

GO term: alpha-1,3-mannosylglycoprotein 4-beta-N-acetylglucosaminyltransferase activity
Catalysis of the reaction: UDP-N-acetyl-D-glucosamine + (N-acetyl-beta-D-glucosaminyl-1,2)-alpha-D-mannosyl-1,3-(beta-N-acetyl-D-glucosaminyl-1,2-alpha-D-mannosyl-1,6)-beta-D-mannosyl-R = UDP + N-acetyl-beta-D-glucosaminyl-1,4-(N-acetyl-D-glucosaminyl-1,2)-alpha-D-mannosyl-1,3-(beta-N-acetyl-D-glucosaminyl-1,2-alpha-D-mannosyl-1,6)-beta-D-mannosyl-R.
Identifier: GO:0008454
Synonyms: alpha-1,3-mannosylglycoprotein beta-1,4-N-acetylglucosaminyltransferase activity
Parent terms: is a acetylglucosaminyltransferase activity; is a catalytic activity, acting on a glycoprotein
